deoxynucleotide transmembrane transporter activity
Homo sapiens, Gene Ontology annotations

Catalyzes transport of all four deoxy (d) NDPs, and, less efficiently, the corresponding dNTPs, in exchange for dNDPs, ADP, or ATP.

Identifier: GO:0030233
Parent terms: is a nucleotide transmembrane transporter activity
Aspect: molecular function
Evidence codes: IDA direct assay; TAS traceable author statement

Genes annotated directly (1):
- SLC25A19 (solute carrier family 25 member 19): enables, TAS PMID:11226231

Shown not to apply (1):
- SLC25A19 : enables, IDA PMID:15539640; IDA PMID:17035501
